actin filament organization (GO:0007015)
Drosophila melanogaster, FlyEnrichr library GO Biological Process GeneRIF

Set type: genes linked to the term through PubMed papers that mention both

Genes (16):
- cher (cheerio)
- ct (cut)
- Fhos (Formin homology 2 domain containing)
- hpo (hippo)
- kn (knot)
- Lam (Lamin)
- mir-1 (mir-1 stem loop)
- Nedd4 (Nedd4)
- pbl (pebble)
- pigs (pickled eggs)
- sals (sarcomere length short)
- Sema1a (Semaphorin 1a)
- Strip (Striatin interacting protein)
- su(Hw) (suppressor of Hairy wing)
- vari (varicose)
- wash (washout)
